Disease: Dermatologic disorders
Species: Homo sapiens
Database: DisGeNET, curated associations
UMLS: C0037274
Class: Disease or Syndrome

Associated genes (75):
- GJB3 (gap junction protein beta 3): score 0.40; CTD; 1 papers
- IL1B (interleukin 1 beta): score 0.40; CTD; 2 papers
- TNF (tumor necrosis factor): score 0.40; CTD; 1 papers
- IL1A (interleukin 1 alpha): score 0.38; CTD; 2 papers
- IL6 (interleukin 6): score 0.35; CTD; 1 papers
- MMP26 (matrix metallopeptidase 26): score 0.32; CTD; 1 papers
- CD44 (CD44 molecule (IN blood group)): score 0.31; CTD; 1 papers
- ERCC2 (ERCC excision repair 2, TFIIH core complex helicase subunit): score 0.31; CTD; 1 papers
- MTHFR (methylenetetrahydrofolate reductase): score 0.31; CTD; 1 papers
- CCL20 (C-C motif chemokine ligand 20): score 0.31; CTD; 1 papers
- CCRL2 (C-C motif chemokine receptor like 2): score 0.31; CTD; 1 papers
- KL (klotho): score 0.31; CTD; 1 papers
- ALOX12 (arachidonate 12-lipoxygenase, 12S type): score 0.30; CTD; 1 papers
- APBA2 (amyloid beta precursor protein binding family A member 2): score 0.30; CTD; 1 papers
- FGFR2 (fibroblast growth factor receptor 2): score 0.30; CTD; 1 papers
- GOLGA4 (golgin A4): score 0.30; CTD; 1 papers
- CXCL2 (C-X-C motif chemokine ligand 2): score 0.30; CTD; 1 papers
- CXCL3 (C-X-C motif chemokine ligand 3): score 0.30; CTD; 1 papers
- GSTM1 (glutathione S-transferase mu 1): score 0.30; CTD; 1 papers
- HSPA1B (heat shock protein family A (Hsp70) member 1B): score 0.30; CTD; 1 papers
- ID2 (inhibitor of DNA binding 2): score 0.30; CTD; 1 papers
- IFNA2 (interferon alpha 2): score 0.30; CTD; 1 papers
- IL1R1 (interleukin 1 receptor type 1): score 0.30; CTD; 1 papers
- IL1RN (interleukin 1 receptor antagonist): score 0.30; CTD; 2 papers
- INPP5A (inositol polyphosphate-5-phosphatase A): score 0.30; CTD; 1 papers
- KCNJ2 (potassium inwardly rectifying channel subfamily J member 2): score 0.30; CTD; 1 papers
- GADD45B (growth arrest and DNA damage inducible beta): score 0.30; CTD; 1 papers
- NDUFB8 (NADH:ubiquinone oxidoreductase subunit B8): score 0.30; CTD; 1 papers
- NR4A2 (nuclear receptor subfamily 4 group A member 2): score 0.30; CTD; 1 papers
- OGG1 (8-oxoguanine DNA glycosylase): score 0.30; CTD; 1 papers
- PDE4B (phosphodiesterase 4B): score 0.30; CTD; 1 papers
- PFKFB3 (6-phosphofructo-2-kinase/fructose-2,6-biphosphatase 3): score 0.30; CTD; 1 papers
- PRSS8 (serine protease 8): score 0.30; CTD; 1 papers
- PTEN (phosphatase and tensin homolog): score 0.30; CTD; 1 papers
- PTGS2 (prostaglandin-endoperoxide synthase 2): score 0.30; CTD; 1 papers
- PTX3 (pentraxin 3): score 0.30; CTD; 1 papers
- RFX3 (regulatory factor X3): score 0.30; CTD; 1 papers
- RGS1 (regulator of G protein signaling 1): score 0.30; CTD; 1 papers
- ATXN7 (ataxin 7): score 0.30; CTD; 1 papers
- CCL4 (C-C motif chemokine ligand 4): score 0.30; CTD; 1 papers
- SFPQ (splicing factor proline and glutamine rich): score 0.30; CTD; 1 papers
- SKIL (SKI like proto-oncogene): score 0.30; CTD; 1 papers
- SOD2 (superoxide dismutase 2): score 0.30; CTD; 1 papers
- SRP68 (signal recognition particle 68): score 0.30; CTD; 1 papers
- SSBP1 (single stranded DNA binding protein 1): score 0.30; CTD; 1 papers
- TRAPPC10 (trafficking protein particle complex subunit 10): score 0.30; CTD; 1 papers
- TNFAIP6 (TNF alpha induced protein 6): score 0.30; CTD; 1 papers
- UBE2E1 (ubiquitin conjugating enzyme E2 E1): score 0.30; CTD; 1 papers
- PIAS1 (protein inhibitor of activated STAT 1): score 0.30; CTD; 1 papers
- USO1 (USO1 vesicle transport factor): score 0.30; CTD; 1 papers
- IER3 (immediate early response 3): score 0.30; CTD; 1 papers
- USP13 (ubiquitin specific peptidase 13): score 0.30; CTD; 1 papers
- CD83 (CD83 molecule): score 0.30; CTD; 1 papers
- GSTO1 (glutathione S-transferase omega 1): score 0.30; CTD; 1 papers
- MINPP1 (multiple inositol-polyphosphate phosphatase 1): score 0.30; CTD; 1 papers
- AKAP9 (A-kinase anchoring protein 9): score 0.30; CTD; 1 papers
- ZNF267 (zinc finger protein 267): score 0.30; CTD; 1 papers
- N4BP2L2 (NEDD4 binding protein 2 like 2): score 0.30; CTD; 1 papers
- RUFY3 (RUN and FYVE domain containing 3): score 0.30; CTD; 1 papers
- TNIK (TRAF2 and NCK interacting kinase): score 0.30; CTD; 1 papers
- ZNF658 (zinc finger protein 658): score 0.30; CTD; 1 papers
- TRA2A (transformer 2 alpha homolog): score 0.30; CTD; 1 papers
- SOX18 (SRY-box transcription factor 18): score 0.30; CTD; 1 papers
- ZFAND6 (zinc finger AN1-type containing 6): score 0.30; CTD; 1 papers
- ZNF331 (zinc finger protein 331): score 0.30; CTD; 1 papers
- PELI1 (pellino E3 ubiquitin protein ligase 1): score 0.30; CTD; 1 papers
- TAF1D (TATA-box binding protein associated factor, RNA polymerase I subunit D): score 0.30; CTD; 1 papers
- MMP21 (matrix metallopeptidase 21): score 0.30; CTD; 1 papers
- SGCZ (sarcoglycan zeta): score 0.30; CTD; 1 papers
- GALNTL5 (polypeptide N-acetylgalactosaminyltransferase like 5): score 0.30; CTD; 1 papers
- OR5J2 (olfactory receptor family 5 subfamily J member 2): score 0.30; CTD; 1 papers
- CCL3L3 (C-C motif chemokine ligand 3 like 3): score 0.30; CTD; 1 papers
- PHKG1P2 (phosphorylase kinase catalytic subunit gamma 1 pseudogene 2): score 0.30; CTD; 1 papers
- GOLGA6L7 (golgin A6 family like 7): score 0.30; CTD; 1 papers
- VN1R31P (vomeronasal 1 receptor 31 pseudogene): score 0.30; CTD; 1 papers
